Gene set: H3K9me3_Colon Smooth Muscle
Species: Homo sapiens
Database: Harmonizome dataset Roadmap Epigenomics Histone Modification Site Profiles
Set type: histone modification site profile
Association: gene-histone modification site profile associations by modification of histone near gene in cell or tissue
Measurement: histone DNA-binding by ChIP-seq

Genes (48):
MEOX2, AR, SNX16, PCDHA10, KBTBD11, H3C7, OTP, SPATA31H1, H3C12, EBF2, MIR15B, ZSCAN12P1, RAX, MIR4255, LOC648987, LINC01551, BRD7P3, VN1R1, MCC, OR10H4, RIMBP2, PRAC2, CMTM8, ARHGAP39, H3C11,
H3C6, H1-3, DLX1, ADGRE1, GOLM2, SIX1, LIN28A, PMAIP1, POMC, TBX20, LOC729911, KRTAP7-1, DOCK2, RASSF10, DLX2, ZDBF2, SLITRK3, ZNF663P, DLX4, ROCK1P1, GPR6, LEF1, ZIC1
